Organism: Homo sapiens
Source: Rat Genome Database disease ontology annotations
Evidence codes: IAGP association of genotype and phenotype

Genes annotated directly (1):
- MITF (melanocyte inducing transcription factor): IAGP PMID:10851256

Disease: Tietze's syndrome
A cartilage disease that is characterized by localized tenderness and non-suppurative swelling, typically associated with the 2nd or 3rd costal cartilages unilaterally caused by inflammation of one or more of the costal cartilages and that has symptom anterior chest pain.
Identifier: DOID:14021
Synonyms: costal chondritis; costalchondritis; costochondral junction syndrome; costochondritis; slipping rib syndrome; Tietze's disease
Parent terms: is a cartilage disease; is a syndrome
